Organism: Homo sapiens
Source: Enrichr library Rare Diseases GeneRIF Gene Lists
Set type: genes associated with a disease
Resource: https://www.ncbi.nlm.nih.gov/gene/about-generif

Genes (213):
ABCB1 AGTR1 AKT1 ALDH1A1 ALK ATM ATR ATRX BCL2 BCOR BRAF BRCA1 CADM1 CASC2 CASP8 CAV1 CCN1 CCNB3 CCND1 CD151 CD163 CD274 CDK4 CDKN1A CDKN1B
CDKN2A CHEK1 CIC CNMD CTLA4 CTNNB1 CXCR4 CYP3A4 DANCR DDIT3 DICER1 DUX4 E2F1 E2F3 EGFR ENG EPAS1 ERCC2 ETV4 EWSAT1 EWSR1 EZH2 EZR FGF2 FGFR1
FLI1 FOSB FOXC2 FOXO1 FURIN FUS GAS5 GDF2 GLI2 GSK3B H19 H2AX H3-3A HAVCR2 HDAC1 HDAC4 HDAC6 HIF1A HK2 HMGB1 HMGN5 HNF1A HOXB7 HRAS IDH1
IDH2 IGF1R IL1B IL6 IL6R KIT KMT2A KRAS MAGEA1 MAGEA4 MALAT1 MAPK7 MAPT MCAM MDM2 MED12 MEG3 MET MIF MIR1-1 MIR107 MIR10B MIR124-1 MIR124-2 MIR124-3
MIR125A MIR125B1 MIR125B2 MIR126 MIR129-1 MIR129-2 MIR139 MIR140 MIR146A MIR148A MIR149 MIR152 MIR155 MIR15A MIR181A1 MIR193B MIR194-1 MIR195 MIR19A MIR200C MIR203A MIR204 MIR206 MIR21 MIR210
MIR214 MIR221 MIR25 MIR27A MIR326 MIR34A MIR379 MIR381 MIR448 MIR451A MIR491 MIR497 MIR92A1 MKI67 MMP1 MMP3 MMP9 MTDH MTOR MYC MYCN MYOD1 NAMPT NF1 NFKB1
NKD1 NKX2-2 NOTCH1 NOTCH2 NRAS NTRK3 PARP1 PAX3 PAX7 PDCD1 PDGFRA PDGFRB PIEZO1 PIK3CA PKM PLAUR PRKCD PRKDC PTEN PTK2 PVT1 RB1 RELA RNASEL ROCK1
RUNX2 SHCBP1 SIRT1 SKP2 SMAD4 SNAI1 SNCA SNHG1 SOST SOX3 SOX4 SOX9 SP1 SPI1 SQSTM1 SRC SS18 SSX1 STAT3 TARDBP TERT TGFB1 TIMP3 TLE1 TNFSF10
TP53 TP63 TUG1 TWIST1 VEGFA VEGFC WT1 WWOX WWTR1 XIST YAP1 YWHAZ ZEB1

Gene set: Epithelioid sarcoma
